choline binding
Macaca mulatta, Gene Ontology annotations

Binding to choline, the amine 2-hydroxy-N,N,N-trimethylethanaminium.

Identifier: GO:0033265
Parent terms: is a cation binding
Aspect: molecular function
Evidence codes: IEA electronic annotation

Genes annotated directly (1):
- FLVCR2 (FLVCR heme transporter 2): enables, IEA
